Organism: Homo sapiens
Source: DISEASES (Jensen lab), knowledge channel; confidence from 1 to 5

Genes annotated directly (2):
- ABCC2 (ATP binding cassette subfamily C member 2): confidence 5, MedlinePlus
- UGT1A1 (UDP glucuronosyltransferase family 1 member A1): confidence 5, MedlinePlus

Further genes annotated to more specific terms (5):
- EPB42 (erythrocyte membrane protein band 4.2)
- SPTA1 (spectrin alpha, erythrocytic 1)
- SLC4A1 (solute carrier family 4 member 1 (Diego blood group))
- SPTB (spectrin beta, erythrocytic)
- ANK1 (ankyrin 1)

Term: bilirubin metabolic disorder
An inherited metabolic disorder that involves elevated levels of bilirubin resulting from disruption of bilirubin metabolism.
Identifier: DOID:2741
Synonyms: bilirubinemia; bilirubinemias; hyperbilirubinaemia; hyperbilirubinemia; hyperbilirubinemias
Parent terms: is a inherited metabolic disorder; is a Pathologic Processes
Child terms with annotated genes: Gilbert syndrome (1); Crigler-Najjar syndrome (1); Neonatal Hyperbilirubinemia (1); Jaundice (5); Hereditary Hyperbilirubinemia (2)
